Organism: Homo sapiens
Source: Harmonizome dataset InterPro Predicted Protein Domain Annotations
Set type: protein domain
Association: protein-protein domain associations by sequence similarity to domain signatures
Measurement: association by computational motif search

Genes (22):
CARD14 CASK DLG1 DLG2 DLG3 DLG4 DLG5 GUK1 LRGUK MAGI1 MAGI2 MAGI3 MPP1 MPP2 MPP3 MPP4 MPP7 PALS1 PALS2 TJP1 TJP2 TJP3

Gene set: Guanylate kinase-like
Link: https://www.ebi.ac.uk/interpro/entry/IPR008144
